Organism: Homo sapiens
Source: DSigDB
Evidence: ChEMBL activity

Targets (3):
- BAZ2B (bromodomain adjacent to zinc finger domain 2B): Potency 44668.4 nM
- EHMT2 (euchromatic histone lysine methyltransferase 2): Potency 8912.5 nM
- KDM4A (lysine demethylase 4A): Potency 25118.9 nM

Compound: Pyrazine-2-carboxylic acid
